Obese MP:0001261
Mus musculus, Enrichr library MGI Mammalian Phenotype Level 4 2024

Set type: genes associated with a phenotype
Resource: http://www.informatics.jax.org/

Genes (84):
a, Acan, Adcy3, Alkbh7, Alms1, Amfr, Angptl6, Ankrd26, ATP5MF-PTCD1, B3gnt5, Bbs1, Bbs10, Bbs2, Bbs4, Bbs5, Bbs7, Bdnf, Brd2, Brs3, C1qtnf9, Ceacam1, Cep19, Ces1g, Cpe, Crh,
Crtc1, Cspg4, Ctf1, Cyp19a1, Esr1, Fen1, Fshr, Ghr, Ghrhr, Gnas, Gnrh1, Gpr12, Gpr61, Hdc, Hoxc10, Il6, Irs2, Kdm3a, Ldlr, Lep, Lepr, Lztfl1, Magel2, Mc3r, Mc4r,
Mecp2, Mkks, Myt1l, Ncoa1, Neil1, Neu2, Nhlh2, Nmu, Npy1r, Npy5r, Otp, Pcsk1, Plscr3, Pnliprp1, Pomc, Ppp1r3a, Ppp2r5c, Ptpn13, Pyy, Rai1, Rb1, Selenom, Sim1, Sqstm1, Stat5b,
Terf2ip, Thra, Tlr5, Trappc9, Ttc8, Tub, Wdr11, Wdtc1, Zeb1
